Myocd
Mus musculus, miEAA, TransmiR Transcription factors precursor

microRNAs (4):
mmu-mir-133a-1, mmu-mir-143, mmu-mir-145a, mmu-mir-1a-2
